Disease: X-linked myopathy with excessive autophagy
Species: Mus musculus
Database: Alliance of Genome Resources disease annotations
Description: A myopathy that is characterized by childhood onset of progressive muscle weakness and atrophy primarily affecting the proximal muscles in males between 5 and 10 years old, has material basis in mutation in the VMA21 gene on chromosome Xq28.
Identifier: DOID:0050760
Synonyms: MEAX; XMEA
Parent terms: is a X-linked recessive disease; is a myopathy
Evidence codes: IEA electronic annotation

Associated genes (1):
- Vma21 (VMA21 vacuolar H+-ATPase homolog (S. cerevisiae)): implicated via orthology, IEA based on VMA21 (Hsa), VMA21 (Sce)
